Organism: Rattus norvegicus
Source: Gene Ontology annotations
Aspect: biological process
Evidence codes: IEA electronic annotation; IEP expression pattern; IMP mutant phenotype; ISO sequence orthology

Genes annotated directly (3):
- Sncg (synuclein, gamma): involved in, IEP PMID:15660669
- Tacr1 (tachykinin receptor 1): involved in, IMP PMID:17678879
- Ucn3 (urocortin 3): involved in, IEA; ISO

Genes annotated directly: acts upstream of or within, ISO (5):
Penk, Trpc2, Nr2e1, Xndc1n, Abl2

Further genes annotated to more specific terms (6):
Gcnt4, Avp, Avpr1a, Kirrel3, Oxt, Crhbp

GO term: aggressive behavior
A behavioral interaction between organisms in which one organism has the intention of inflicting physical damage on another individual.
Identifier: GO:0002118
Synonyms: aggression
Parent terms: is a behavior
Child terms with annotated genes: inter-male aggressive behavior (4); territorial aggressive behavior (2); maternal aggressive behavior (4)
